Gene list: sporadic breast cancer
Species: Homo sapiens
Database: Harmonizome dataset DISEASES Text-mining Gene-Disease Association Evidence Scores
Set type: disease
Association: gene-disease associations from automated text-mining of biomedical literature
Measurement: association by text-mining

Genes (147):
- BRCA1 (BRCA1 DNA repair associated)
- BRCA2 (BRCA2 DNA repair associated)
- ESR1 (estrogen receptor 1)
- PGR (progesterone receptor)
- EMSY (EMSY transcriptional repressor, BRCA2 interacting)
- TP53 (tumor protein p53)
- ATM (ATM serine/threonine kinase)
- CHEK2 (checkpoint kinase 2)
- RAD51 (RAD51 recombinase)
- ERBB2 (erb-b2 receptor tyrosine kinase 2)
- BARD1 (BRCA1 associated RING domain 1)
- NBR2 (neighbor of BRCA1 lncRNA 2)
- ARL17B (ARF like GTPase 17B)
- CELF3 (CUGBP Elav-like family member 3)
- XRCC2 (X-ray repair cross complementing 2)
- RHOBTB2 (Rho related BTB domain containing 2)
- PTEN (phosphatase and tensin homolog)
- PALB2 (partner and localizer of BRCA2)
- FHIT (fragile histidine triad diadenosine triphosphatase)
- TTC4 (tetratricopeptide repeat domain 4)
- XRCC3 (X-ray repair cross complementing 3)
- SEPHS2 (selenophosphate synthetase 2)
- CDH7 (cadherin 7)
- ESR2 (estrogen receptor 2)
- GSTM1 (glutathione S-transferase mu 1)
- FANCD2 (FA complementation group D2)
- EXOSC8 (exosome component 8)
- GSTT4 (glutathione S-transferase theta 4)
- GSTT1 (glutathione S-transferase theta 1)
- MNT (MAX network transcriptional repressor)
- CDK10 (cyclin dependent kinase 10)
- MIER1 (MIER1 transcriptional regulator)
- XRCC1 (X-ray repair cross complementing 1)
- GABRP (gamma-aminobutyric acid type A receptor subunit pi)
- CDH15 (cadherin 15)
- HUS1 (HUS1 checkpoint clamp component)
- DIXDC1 (DIX domain containing 1)
- EGFR (epidermal growth factor receptor)
- FNDC3A (fibronectin type III domain containing 3A)
- CDH19 (cadherin 19)
- HSD17B2 (hydroxysteroid 17-beta dehydrogenase 2)
- APEX1 (apurinic/apyrimidinic endodeoxyribonuclease 1)
- ZNF703 (zinc finger protein 703)
- SFN (stratifin)
- ERLIN2 (ER lipid raft associated 2)
- CDKN2A (cyclin dependent kinase inhibitor 2A)
- SIPA1 (signal-induced proliferation-associated 1)
- IGHG2 (immunoglobulin heavy constant gamma 2 (G2m marker))
- HIC1 (HIC ZBTB transcriptional repressor 1)
- RAD54B (RAD54 homolog B)
- STK11 (serine/threonine kinase 11)
- CCND1 (cyclin D1)
- PHRF1 (PHD and ring finger domains 1)
- PARP1 (poly(ADP-ribose) polymerase 1)
- FGFR2 (fibroblast growth factor receptor 2)
- USP1 (ubiquitin specific peptidase 1)
- ID4 (inhibitor of DNA binding 4)
- CDK17 (cyclin dependent kinase 17)
- MAGED2 (MAGE family member D2)
- RASSF1 (Ras association domain family member 1)
- MIR148B (microRNA 148b)
- RB1 (RB transcriptional corepressor 1)
- ZNF365 (zinc finger protein 365)
- NOL9 (nucleolar protein 9)
- CYP1A1 (cytochrome P450 family 1 subfamily A member 1)
- KDM5B (lysine demethylase 5B)
- PROX1 (prospero homeobox 1)
- H2AX (H2A.X variant histone)
- FANCL (FA complementation group L)
- CTCF (CCCTC-binding factor)
- TFDP1 (transcription factor Dp-1)
- NTHL1 (nth like DNA glycosylase 1)
- SMARCE1 (SWI/SNF related BAF chromatin remodeling complex subunit E1)
- GSTZ1 (glutathione S-transferase zeta 1)
- DLX4 (distal-less homeobox 4)
- BRIP1 (BRCA1 interacting DNA helicase 1)
- ERCC2 (ERCC excision repair 2, TFIIH core complex helicase subunit)
- GSTP1 (glutathione S-transferase pi 1)
- MDM2 (MDM2 proto-oncogene)
- MTUS1 (microtubule associated scaffold protein 1)
- CCAR2 (cell cycle and apoptosis regulator 2)
- PHB1 (prohibitin 1)
- HSD17B1P1 (hydroxysteroid 17-beta dehydrogenase 1 pseudogene 1)
- AURKA (aurora kinase A)
- ZNF410 (zinc finger protein 410)
- PRKDC (protein kinase, DNA-activated, catalytic subunit)
- RARB (retinoic acid receptor beta)
- HPGDS (hematopoietic prostaglandin D synthase)
- IGLV9-49 (immunoglobulin lambda variable 9-49)
- MEMO1 (mediator of cell motility 1)
- GGCT (gamma-glutamylcyclotransferase)
- ZBTB7A (zinc finger and BTB domain containing 7A)
- DVL3 (dishevelled segment polarity protein 3)
- POU4F2 (POU class 4 homeobox 2)
- POLD1 (DNA polymerase delta 1, catalytic subunit)
- MTHFR (methylenetetrahydrofolate reductase)
- CDT1 (chromatin licensing and DNA replication factor 1)
- GPR148 (G protein-coupled receptor 148)
- DLAT (dihydrolipoamide S-acetyltransferase)
- GUK1 (guanylate kinase 1)
- GSTA3 (glutathione S-transferase alpha 3)
- GSTA2 (glutathione S-transferase alpha 2)
- GSTA4 (glutathione S-transferase alpha 4)
- CUL4A (cullin 4A)
- UHRF1 (ubiquitin like with PHD and ring finger domains 1)
- GSTA1 (glutathione S-transferase alpha 1)
- CYP1B1 (cytochrome P450 family 1 subfamily B member 1)
- BTLA (B and T lymphocyte associated)
- DVL2 (dishevelled segment polarity protein 2)
- CD276 (CD276 molecule)
- CDH17 (cadherin 17)
- C1QBP (complement C1q binding protein)
- DAPK1 (death associated protein kinase 1)
- KRT5 (keratin 5)
- PRKCZ (protein kinase C zeta)
- HMMR (hyaluronan mediated motility receptor)
- CKAP5 (cytoskeleton associated protein 5)
- ING1 (inhibitor of growth family member 1)
- FANCA (FA complementation group A)
- XRCC6 (X-ray repair cross complementing 6)
- GMNN (geminin DNA replication inhibitor)
- TLX3 (T cell leukemia homeobox 3)
- EN2 (engrailed homeobox 2)
- MAP3K1 (mitogen-activated protein kinase kinase kinase 1)
- CLCA2 (chloride channel accessory 2)
- CCND2 (cyclin D2)
- RAD51C (RAD51 paralog C)
- CGB7 (chorionic gonadotropin subunit beta 7)
- PIK3CA (phosphatidylinositol-4,5-bisphosphate 3-kinase catalytic subunit alpha)
- TJP2 (tight junction protein 2)
- CGB5 (chorionic gonadotropin subunit beta 5)
- POU4F1 (POU class 4 homeobox 1)
- DNMT3B (DNA methyltransferase 3 beta)
- MSH2 (mutS homolog 2)
- KLK10 (kallikrein related peptidase 10)
- RPS6KA1 (ribosomal protein S6 kinase A1)
- CHMP1A (charged multivesicular body protein 1A)
- CGB3 (chorionic gonadotropin subunit beta 3)
- CGB8 (chorionic gonadotropin subunit beta 8)
- EFEMP1 (EGF-like fibulin extracellular matrix protein 1)
- COMT (catechol-O-methyltransferase)
- TOB1 (transducer of ERBB2, 1)
- RAD52 (RAD52 DNA repair protein)
- BAD (BCL2 associated agonist of cell death)
- CDK4 (cyclin dependent kinase 4)
- FANCI (FA complementation group I)
- TPX2 (TPX2 microtubule nucleation factor)
